Organism: Mus musculus (genes given as human orthologs)
Source: Harmonizome dataset MPO Gene-Phenotype Associations
Set type: phenotype
Association: gene-phenotype associations from phenotyping studies of knockout mice
Measurement: association by various assays depending on phenotype

Genes (102):
- KLF4 (KLF transcription factor 4)
- JUP (junction plakoglobin)
- IKBKG (inhibitor of nuclear factor kappa B kinase regulatory subunit gamma)
- ALOX12B (arachidonate 12-lipoxygenase, 12R type)
- CHUK (component of inhibitor of nuclear factor kappa B kinase complex)
- SCD (stearoyl-CoA desaturase)
- DSC1 (desmocollin 1)
- PRSS8 (serine protease 8)
- TGM1 (transglutaminase 1)
- FLG (filaggrin)
- ABCA12 (ATP binding cassette subfamily A member 12)
- B4GALT1 (beta-1,4-galactosyltransferase 1)
- CBS (cystathionine beta-synthase)
- CDSN (corneodesmosin)
- PBK (PDZ binding kinase)
- RELB (RELB proto-oncogene, NF-kB subunit)
- CASP14 (caspase 14)
- KEAP1 (kelch like ECH associated protein 1)
- CTSV (cathepsin V)
- LORICRIN (loricrin cornified envelope precursor protein)
- MTA2 (metastasis associated 1 family member 2)
- PSTPIP2 (proline-serine-threonine phosphatase interacting protein 2)
- KRT1 (keratin 1)
- POU3F2 (POU class 3 homeobox 2)
- KRT14 (keratin 14)
- SAV1 (salvador family WW domain containing protein 1)
- SLC27A4 (solute carrier family 27 member 4)
- DGAT2 (diacylglycerol O-acyltransferase 2)
- GJA1 (gap junction protein alpha 1)
- SGPP1 (sphingosine-1-phosphate phosphatase 1)
- FGFR2 (fibroblast growth factor receptor 2)
- EGFR (epidermal growth factor receptor)
- RXRA (retinoid X receptor alpha)
- RIPK4 (receptor interacting serine/threonine kinase 4)
- PKP3 (plakophilin 3)
- RAF1 (Raf-1 proto-oncogene, serine/threonine kinase)
- CLDN1 (claudin 1)
- NEU1 (neuraminidase 1)
- GRHL1 (grainyhead like transcription factor 1)
- NFKBIZ (NFKB inhibitor zeta)
- CYP7A1 (cytochrome P450 family 7 subfamily A member 1)
- LMNA (lamin A/C)
- JAG2 (jagged canonical Notch ligand 2)
- PTHLH (parathyroid hormone like hormone)
- BRCA2 (BRCA2 DNA repair associated)
- CST6 (cystatin E/M)
- TTC7A (tetratricopeptide repeat domain 7A)
- FOXN1 (forkhead box N1)
- PPARA (peroxisome proliferator activated receptor alpha)
- FST (follistatin)
- TMEM79 (transmembrane protein 79)
- PPARD (peroxisome proliferator activated receptor delta)
- ELOVL3 (ELOVL fatty acid elongase 3)
- ASS1 (argininosuccinate synthase 1)
- GRHL3 (grainyhead like transcription factor 3)
- KRT10 (keratin 10)
- NFKBIA (NFKB inhibitor alpha)
- BCL11B (BCL11 transcription factor B)
- SFN (stratifin)
- KRT16 (keratin 16)
- PTGES3 (prostaglandin E synthase 3)
- CYP26B1 (cytochrome P450 family 26 subfamily B member 1)
- ATP2A2 (ATPase sarcoplasmic/endoplasmic reticulum Ca2+ transporting 2)
- LRIG1 (leucine rich repeats and immunoglobulin like domains 1)
- HELLS (helicase, lymphoid specific)
- GJB6 (gap junction protein beta 6)
- SLC9A1 (solute carrier family 9 member A1)
- DSG4 (desmoglein 4)
- EBP (EBP cholestenol delta-isomerase)
- IRF6 (interferon regulatory factor 6)
- CDC42 (cell division cycle 42)
- NSDHL (NAD(P) dependent 3-beta-hydroxysteroid dehydrogenase NSDHL)
- KDF1 (keratinocyte differentiation factor 1)
- KRT9 (keratin 9)
- TRPV3 (transient receptor potential cation channel subfamily V member 3)
- TP63 (tumor protein p63)
- ERCC2 (ERCC excision repair 2, TFIIH core complex helicase subunit)
- TBK1 (TANK binding kinase 1)
- ZDHHC13 (zDHHC palmitoyltransferase 13)
- LAMC2 (laminin subunit gamma 2)
- ELOVL4 (ELOVL fatty acid elongase 4)
- ABHD5 (abhydrolase domain containing 5, lysophosphatidic acid acyltransferase)
- IL1RN (interleukin 1 receptor antagonist)
- ST14 (ST14 transmembrane serine protease matriptase)
- SPINK5 (serine peptidase inhibitor Kazal type 5)
- EVPL (envoplakin)
- HR (HR lysine demethylase and nuclear receptor corepressor)
- TWIST2 (twist family bHLH transcription factor 2)
- SHARPIN (SHANK associated RH domain interactor)
- ITPA (inosine triphosphatase)
- CRH (corticotropin releasing hormone)
- PPP1R13L (protein phosphatase 1 regulatory subunit 13 like)
- CERS3 (ceramide synthase 3)
- KRT76 (keratin 76)
- ITGB2 (integrin subunit beta 2)
- IL36RN (interleukin 36 receptor antagonist)
- ALOXE3 (arachidonate epidermal lipoxygenase 3)
- LBR (lamin B receptor)
- FOXP3 (forkhead box P3)
- SCG5 (secretogranin V)
- RARG (retinoic acid receptor gamma)
- GBA1 (glucosylceramidase beta 1)

Gene list: abnormal epidermis stratum corneum morphology
any structural anomaly of the outer layer of the epidermis, consisting of several layers of flat keratinized non-nucleated cells (Mammalian Phenotype Ontology, MP_0001240)
Link: http://www.informatics.jax.org/searches/Phat.cgi?id=MP:0001240
